utilization of carbon source: decreased (starch)
Saccharomyces cerevisiae S288C, Saccharomyces Genome Database phenotype annotations

Parent terms: is a utilization of carbon source: decreased

Genes whose perturbation gives this phenotype (3):
- SNF2 (SWI/SNF catalytic subunit SNF2): reduction of function, classical genetics PMID:8322516
- SNF5 (Snf5p): reduction of function, classical genetics PMID:8322516
- SWI3 (Swi3p): reduction of function, classical genetics PMID:8322516
